microRNA set: regulation of ion transmembrane transport
Species: Homo sapiens
Database: miEAA, miRPathDB GO Biological process mature

microRNAs (7):
hsa-miR-206 hsa-miR-21-5p hsa-miR-451a hsa-miR-422a hsa-miR-126-3p hsa-miR-6503-3p hsa-miR-1-3p
